Organism: Candida albicans SC5314
Source: Candida Genome Database phenotype annotations

Genes whose perturbation gives this phenotype (7):
- PMP5: null, homozygous diploid, classical genetics, shows lower permeability than WT, reduced ergosterol levels, and depolarization PMID:39342747
- INP52: null, homozygous diploid, classical genetics PMID:38776129; reduction of function, homozygous diploid, classical genetics, mild abnormalities PMID:38776129; reduction of function, homozygous diploid, classical genetics, severe abnormalities similar to the null mutant PMID:38776129
- MOB2 (Mob2p): null, homozygous diploid, classical genetics, lack of polarized lipid domains (lipid rafts) PMID:18843050
- CBK1 (serine/threonine protein kinase): null, homozygous diploid, classical genetics, lack of polarized lipid domains (lipid rafts) PMID:18843050
- PMP3: null, homozygous diploid, classical genetics, shows lower permeability than WT, reduced ergosterol levels, and depolarization PMID:39342747
- MRV6 (Mrv6p): null, homozygous diploid, classical genetics PMID:42567512
- SUR7 (Sur7p): null, homozygous diploid, classical genetics, subcellular invaginations that appear to be plasma membrane observed in mutants PMID:20433738

Phenotype: plasma membrane morphology: abnormal
The size, shape, or appearance of the plasma membrane.
